L-serine-phosphatidylethanolamine phosphatidyltransferase activity
Dictyostelium discoideum, Gene Ontology annotations

Catalysis of the reaction: L-1-phosphatidylethanolamine + L-serine = L-1-phosphatidylserine + ethanolamine.

Identifier: GO:0106245
Parent terms: is a phosphotransferase activity, for other substituted phosphate groups
Aspect: molecular function
Evidence codes: IEA electronic annotation

Genes annotated directly (1):
- pssA (phosphatidylserine synthase): enables, IEA
